Organism: Homo sapiens
Source: miEAA, NPInter mature

microRNAs (1):
hsa-miR-93-3p

microRNA set: KIAA1715
